Organism: Homo sapiens
Source: Enrichr library GeDiPNet 2023
Set type: genes associated with a disease
Resource: http://gedipnet.bicnirrh.res.in/

Genes (23):
- SKI (SKI proto-oncogene)
- TYR (tyrosinase)
- BLOC1S3 (biogenesis of lysosomal organelles complex 1 subunit 3)
- HPS4 (HPS4 biogenesis of lysosomal organelles complex 3 subunit 2)
- AP3D1 (adaptor related protein complex 3 subunit delta 1)
- RERE (arginine-glutamic acid dipeptide repeats)
- MITF (melanocyte inducing transcription factor)
- GPR143 (G protein-coupled receptor 143)
- LYST (lysosomal trafficking regulator)
- HPS1 (HPS1 biogenesis of lysosomal organelles complex 3 subunit 1)
- DTNBP1 (dystrobrevin binding protein 1)
- GABRD (gamma-aminobutyric acid type A receptor subunit delta)
- PRDM16 (PR/SET domain 16)
- BLOC1S6 (biogenesis of lysosomal organelles complex 1 subunit 6)
- HPS6 (HPS6 biogenesis of lysosomal organelles complex 2 subunit 3)
- EPG5 (ectopic P-granules 5 autophagy tethering factor)
- TYRP1 (tyrosinase related protein 1)
- HPS5 (HPS5 biogenesis of lysosomal organelles complex 2 subunit 2)
- CACNA1F (calcium voltage-gated channel subunit alpha1 F)
- KCNAB2 (potassium voltage-gated channel subfamily A regulatory beta subunit 2)
- PMPCA (peptidase, mitochondrial processing subunit alpha)
- AP3B1 (adaptor related protein complex 3 subunit beta 1)
- GNAI3 (G protein subunit alpha i3)

Set: Ocular Albinism
